Leukemia_Gottardo07_09genes
Homo sapiens, GeneSigDB

Table 2 Nine genes selected from the 300 top-ranked probe sets  which discriminated between adverse and favourable outcome *Perfect separator between adverse and favourable outcome patients.
+Gene ranked number 1 by RF.
++Significantly overrepresented Gene Ontology (GO) category (P < 0ú05 by chi-squared test).

Tissue: Leukemia
Study organism: Human
Platform: affy_U133A
Source paper: PMID 17456054, Table21

Genes (9):
CDC14A, RUNX1, REL, SNIP1, TNFRSF21, BTG3, BNIP2, NOTCH2, CFLAR
